# childhood absence epilepsy

Organism: Danio rerio
Source: Alliance of Genome Resources disease annotations
Evidence codes: IEA electronic annotation

A childhood electroclinical syndrome that is characterized by brief and frequent absence seizures in children with age of onset between four and ten years.

Associated genes (20):
- cacna1ha (calcium voltage-gated channel subunit alpha1 Ha): implicated via orthology, IEA based on CACNA1H (Hsa)
- slc2a1a (solute carrier family 2 member 1a): implicated via orthology, IEA based on SLC2A1 (Hsa)
- glud1b (glutamate dehydrogenase 1b): marker via orthology, IEA based on Glud1 (Rno)
- lgi1a (leucine rich glioma inactivated 1a): implicated via orthology, IEA based on LGI4 (Hsa)
- slc2a1b (solute carrier family 2 member 1b): implicated via orthology, IEA based on SLC2A1 (Hsa)
- gabrg2 (gamma-aminobutyric acid type A receptor subunit gamma2): implicated via orthology, IEA based on GABRG2 (Hsa)
- glud1a (glutamate dehydrogenase 1a): marker via orthology, IEA based on Glud1 (Rno)
- gabrb3 (gamma-aminobutyric acid type A receptor subunit beta3): implicated via orthology, IEA based on GABRB3 (Hsa)
- mmp9 (matrix metallopeptidase 9): marker via orthology, IEA based on Mmp9 (Rno)
- cacng3b (calcium voltage-gated channel auxiliary subunit gamma 3b): implicated via orthology, IEA based on CACNG3 (Hsa)
- grik1a (glutamate ionotropic receptor kainate type subunit 1a): implicated via orthology, IEA based on GRIK1 (Hsa)
- cacna1hb (calcium voltage-gated channel subunit alpha1 Hb): implicated via orthology, IEA based on CACNA1H (Hsa)
- htr7a (5-hydroxytryptamine receptor 7a): implicated via orthology, IEA based on Htr7 (Rno)
- grik1b (glutamate ionotropic receptor kainate type subunit 1b): implicated via orthology, IEA based on GRIK1 (Hsa)
- lgi1b (leucine rich glioma inactivated 1b): implicated via orthology, IEA based on LGI4 (Hsa)
- cacng2a (calcium voltage-gated channel auxiliary subunit gamma 2a): marker via orthology, IEA based on Cacng2 (Rno)
- cacna1ab (calcium voltage-gated channel subunit alpha1 Ab): implicated via orthology, IEA based on Cacna1a (Rno)
- cacna1aa (calcium voltage-gated channel subunit alpha1 Aa): implicated via orthology, IEA based on Cacna1a (Rno)
- cacng3a (calcium voltage-gated channel auxiliary subunit gamma 3a): implicated via orthology, IEA based on CACNG3 (Hsa)
- gabra1 (gamma-aminobutyric acid type A receptor subunit alpha1): implicated via orthology, IEA based on GABRA1 (Hsa)

Identifier: DOID:1825
Synonyms: akinetic petit mal; atonic absence seizure; atypical absence epilepsy; childhood absence epilepsies; minor epilepsies; Minor Epilepsy
Parent terms: is a childhood electroclinical syndrome
